GO term: nucleolus
Species: Candida tropicalis MYA-3404
Database: Gene Ontology annotations
Description: A small, dense body one or more of which are present in the nucleus of eukaryotic cells. It is rich in RNA and protein, is not bounded by a limiting membrane, and is not seen during mitosis. Its prime function is the transcription of the nucleolar DNA into 45S ribosomal-precursor RNA, the processing of this RNA into 5.8S, 18S, and 28S components of ribosomal RNA, and the association of these components with 5S RNA and proteins synthesized outside the nucleolus. This association results in the formation of ribonucleoprotein precursors; these pass into the cytoplasm and mature into the 40S and 60S subunits of the ribosome.
Identifier: GO:0005730
Parent terms: is a intracellular membraneless organelle; part of nuclear lumen
Child terms with annotated genes: nucleolar ribonuclease P complex (1); box H/ACA snoRNP complex (1); small-subunit processome (21)
Aspect: cellular component
Evidence codes: IEA electronic annotation

Genes annotated directly: located in, IEA (14):
NOG1, NOC2, CTRG_04346, PES1, NHP2, NOP1, GIN4, RCL1, CTRG_02727, CTRG_02726, TSR1, NEP1, CTRG_02311, CDC14

Further genes annotated to more specific terms (22):
BUD21, CTRG_00764, CTRG_05878, DIP2, GAR1, NAN1, NOP5, POP4, PWP2, RPL16A, RPL27A, RPL3, RRP9, SIK1, UTP13, UTP15, UTP18, UTP21, UTP4, UTP5, UTP8, UTP9
